Organism: Homo sapiens
Source: Probes & Drugs

Targets (4):
- TDP1 (tyrosyl-DNA phosphodiesterase 1): biochemical pActivity 4.8
- RORC (RAR related orphan receptor C): biochemical pActivity 6.25
- GAA (alpha glucosidase): biochemical pActivity 4.9
- KDM4E (lysine demethylase 4E): biochemical pActivity 4.6

Compound: ML204 Analog
